tRNA (cytosine-5-)-methyltransferase activity (GO:0016428)
Rattus norvegicus, miEAA, GO Annotations indirect mature

microRNAs (1):
rno-miR-132-5p
